Organism: Homo sapiens
Source: Harmonizome dataset Pathway Commons Protein-Protein Interactions
Set type: interacting protein
Association: protein-protein associations from low-throughput or high-throughput protein-protein interaction data
Measurement: association by data aggregation

Genes (640):
ABCA1, ABCA9, ABCB1, ABLIM3, ABRA, ACACA, ACACB, ACIN1, ACSM2B, ACTB, ACTC1, ADAMTS20, ADD3, ADNP, AGK, AGPAT1, AHNAK, AHNAK2, AIFM2, AJAP1, AKAP8, ALDOA, ALG3, ALPK3, ANLN,
AP2B1, AP3B1, AP3D1, AP3M1, AP3S1, AP4B1, ARFGAP1, ARG1, ARHGEF6, ARHGEF7, ARID4B, ARID5B, ARK2N, ATAD3A, ATM, ATP5F1C, ATP5PO, ATP6V1D, AUTS2, BAHCC1, BAIAP2L1, BAZ1A, BCAS2, BCLAF1, BCR,
BICRA, BPTF, BRD10, BRD2, BRWD1, BUB1, BUD13, BUD31, C1orf35, C4A, CACNA1G, CADM1, CALCOCO2, CALD1, CAMK2G, CAVIN3, CBFB, CCDC59, CCM2L, CCNL1, CCNL2, CDC26, CDC42EP1, CDC5L, CDK11A,
CDK11B, CDK2, CDK5RAP2, CDV3, CENPV, CEP170, CEP55, CFAP91, CFL1, CGN, CHAF1B, CILK1, CKAP4, CLEC11A, CLINT1, CLNS1A, CLPB, CLSTN1, CNOT11, CNOT4, CNTN5, CNTRL, COIL, CPSF2, CPT1A,
CROCC, CSE1L, CSF1, CSMD2, CSNK2A1, CSNK2A2, CSNK2B, CTBP1, CTNNA1, CTNNB1, CTNND1, CTR9, CTTN, CUL1, CUL3, CWC15, CWC22, CWC27, CYBA, CYP2U1, DACT1, DBN1, DCAF1, DCAF7, DDB1,
DDX21, DDX24, DDX3X, DDX47, DDX50, DDX51, DEK, DENND3, DENND6B, DHX15, DHX58, DIP2B, DIRAS2, DKC1, DNAH8, DNAJB12, DOK6, DPM1, DPP3, DPY30, DTX3L, DUSP15, DYNC1LI1, DYNLL1, DYNLRB1,
DYRK1B, EFCAB14, EFTUD2, EHHADH, EIF2A, EIF2B2, EIF2B4, EIF3B, EIF3J, ELFN1, ENY2, EP400, EPB41L1, EPB41L2, EPB41L3, EPC1, EPS15L1, ERBIN, ERP44, ESR1, ESR2, ETV3, ETV6, EXOSC1, EXOSC10,
EXOSC4, EXOSC9, FAF2, FAM117B, FANCM, FASTKD1, FBRS, FBRSL1, FERMT3, FIP1L1, FLNA, FMR1, FN1, FOSL2, FOXC2, FRMD6, FRMPD4, FTSJ3, FXR2, FZD10, FZR1, GABRR1, GCC2, GEMIN5, GFPT1,
GID8, GNL3, GPATCH2, GPATCH8, GPC4, GPR158, GSK3B, GSN, GTF3C2, GTF3C3, GTF3C4, GTF3C5, GTPBP4, H1-1, H2AC4, H2AZ1, H2BC12L, H2BC14, H3-3A, H4C6, HACD3, HADHA, HADHB, HAGHL, HCFC2,
HIRA, HIRIP3, HK1, HNRNPC, HNRNPCL1, HNRNPH2, HNRNPU, HOXA10, HOXB5, HP1BP3, HSD17B4, HSP90AA1, HSP90AB1, HSPA12A, HSPA1B, HSPA8, HSPB1, IGF2BP2, IL16, IL1B, ILF3, IMMT, INSM1, IQSEC1, ITGAL,
JCAD, JUN, JUP, KALRN, KANK1, KANK2, KARS1, KCNG3, KEAP1, KIAA0319, KIF12, KIF20B, KLF10, KMT2A, LACTB, LAD1, LAMB1, LARP7, LAS1L, LBX2, LCN12, LGALS1, LGALS7B, LGR4, LIMA1,
LIMS1, LMNA, LMNB1, LMNB2, LOX, LRP1B, LRRC59, LSR, LUZP1, LYAR, LYN, LZTS2, MAGEB10, MAGI1, MAP1A, MAP3K1, MAP3K5, MAP3K7, MAP7D1, MARVELD2, MAST4, MATN4, MATR3, MAX, MCF2L2,
MCM2, MCM4, MCM6, MCM7, MCTP2, MED1, MED12L, MED17, MED4, MFHAS1, MIB1, MIDEAS, MIOS, MKI67, MLLT1, MLLT3, MMP2, MRGBP, MRPL14, MRPS15, MRPS22, MRTFA, MTRF1, MUC3A, MUC5AC,
MYBBP1A, MYC, MYH13, MYH14, MYH4, MYH7, MYH7B, MYL6, MYLK2, MYO18A, MYO1C, MYO1D, NAF1, NAIP, NAT10, NAV3, NCOA3, NCOR1, NCOR2, NCSTN, NEBL, NEFH, NFIL3, NIPSNAP2, NKAP,
NKAPD1, NKRF, NOLC1, NOMO2, NOP2, NOP56, NPC1L1, NPR1, NPTX2, NRDC, NRF1, NRIP1, NRP1, NUMA1, NUP88, NUP98, OBSCN, OPHN1, OSBPL10, OTUD4, PADI2, PALD1, PCBP2, PCGF3, PCGF5,
PDHA2, PDLIM4, PDS5B, PELP1, PFDN2, PGAM5, PGD, PHF20, PHF6, PIP, PIP4K2A, PIP4K2B, PIP4K2C, PITX2, PKM, PKP2, PKP3, PLA2G12A, PLA2G4A, PLEC, PLEKHH1, PLOD2, PLRG1, PML, PNN,
POLG, POLR1E, POLR3A, POM121, POP4, PPA2, PPAN, PPIP5K2, PPP1R12A, PPP2R3B, PPRC1, PREX2, PRG4, PRKAR1B, PRKCD, PRMT1, PRMT5, PRP4K, PRPF19, PRPF3, PRR11, PRRC2A, PRRC2C, PSIP1, PSMA3,
PSMC1, PSMD12, PSMD2, PTBP1, PTCD3, PTPN23, PURA, PURB, PWP1, QPCTL, RAB11FIP5, RAD50, RAG1, RALGAPA1, RANBP9, RBFA, RBFOX2, RBM10, RBM14, RBM28, RBM39, RBMX, RFC1, RFC2, RFC4,
RFX7, RGS7, RIMS2, RING1, RNF111, RNF2, RNPS1, RPL10A, RPL17, RPL18A, RPL23, RPL26L1, RPL29, RPL36AL, RPL7, RPL7A, RPLP0, RPP30, RPRD2, RPS11, RPS13, RPS15, RPS16, RPS17, RPS18,
RPS2, RPS21, RPS25, RPS26, RPS27L, RPS3, RPS4X, RPS9, RRM1, RRP1, RRP12, RRP1B, RSRC2, RUNX1, RUNX2, RYBP, S100A9, SACS, SAFB, SAMD9L, SAP18, SAP30BP, SBNO2, SCML1, SCOC,
SDAD1, SDC2, SDF4, SDHA, SEC11C, SEMG2, SENP3, SEPTIN2, SERPINH1, SETD1A, SETX, SF3A1, SF3A2, SF3B3, SGO2, SH3RF1, SHANK2, SHE, SHROOM3, SIPA1L1, SIPA1L3, SIRT7, SLC25A10, SMARCA5, SMARCAD1,
SMC6, SMN2, SMTN, SMU1, SMYD4, SNRPB, SNRPD2, SNRPF, SNTB2, SNU13, SNW1, SNX19, SPATA31H1, SPOUT1, SPTBN2, SQOR, SQSTM1, SRRM1, SRRM2, ST6GAL2, ST6GALNAC6, STAU1, STK31, STT3B, SUCLG1,
SUCLG2, SUMO1, SURF6, SYNE1, TAF2, TBL2, TCOF1, TDG, TENM2, TERF1, TERF2, TEX2, THRAP3, TMEM131L, TMPRSS11A, TNFRSF18, TNPO1, TNR, TNS2, TPH1, TPP1, TRABD2A, TRAK1, TRAP1, TRPM1,
TRPM8, TRRAP, TTC21B, TTC7A, TUBA4A, TUBB3, TUBB6, TUFM, TXN, UBA1, UBA52, UBC, UBE2S, UBN1, UBR3, UBTF, UQCRFS1, USP10, USP36, USP39, USP48, UTP18, VANGL1, VASN, VMAC,
VPS41, WDFY3, WDR18, WDR26, WDR43, WDR5, WDR70, WDR77, WIPF1, WNK4, WRNIP1, XKRX, XRN2, XYLT1, YAF2, YWHAB, YWHAE, YWHAG, YWHAH, YWHAQ, ZBTB18, ZBTB40, ZC3H7B, ZC3HAV1, ZFHX3,
ZFP91, ZFR, ZNF106, ZNF185, ZNF354B, ZNF512B, ZNF541, ZNF586, ZNF638, ZNF687, ZNF703, ZNF740, ZRANB2, ZSWIM9, ZZEF1

Gene list: ZC3H18
zinc finger CCCH-type containing 18.  (NCBI Entrez Gene Database, 124245)
Link: http://www.ncbi.nlm.nih.gov/gene/124245
